# carbohydrate binding

Organism: Rattus norvegicus
Source: Gene Ontology annotations
Aspect: molecular function
Evidence codes: IBA biological aspect of ancestor; IDA direct assay; IEA electronic annotation; IMP mutant phenotype; IPI physical interaction; ISO sequence orthology; ISS sequence or structural similarity; NAS non-traceable author statement; TAS traceable author statement

Binding to a carbohydrate, which includes monosaccharides, oligosaccharides and polysaccharides as well as substances derived from monosaccharides by reduction of the carbonyl group (alditols), by oxidation of one or more hydroxy groups to afford the corresponding aldehydes, ketones, or carboxylic acids, or by replacement of one or more hydroxy group(s) by a hydrogen atom. Cyclitols are generally not regarded as carbohydrates.

Genes annotated directly (42):
- Pygm (glycogen phosphorylase, muscle associated): enables, IDA PMID:10572943; IDA PMID:14674711; IDA PMID:6449198; IEA
- Clec4f (C-type lectin domain family 4, member F): enables, TAS PMID:2836387; IBA
- Epm2a (EPM2A glucan phosphatase, laforin): enables, IEA; ISS; ISO
- Rpia (ribose 5-phosphate isomerase A): enables, IDA PMID:2843500
- Clec4e (C-type lectin domain family 4, member E): enables, IBA
- Gusb (glucuronidase, beta): enables, IDA PMID:8702598; IBA
- Lgals8 (galectin 8): enables, IEA; ISS; IBA; ISO
- G6pd (glucose-6-phosphate dehydrogenase): enables, IDA PMID:2843500
- Pygb (glycogen phosphorylase B): enables, IDA PMID:10634496; IEA
- Cd207 (CD207 molecule): enables, IBA; IEA; ISO
- Klrg1 (killer cell lectin like receptor G1): enables, IDA PMID:9120279
- Taldo1 (transaldolase 1): enables, IDA PMID:2843500
- Nectin1 (nectin cell adhesion molecule 1): enables, IDA PMID:18181141
- Clec11a (C-type lectin domain containing 11A): enables, NAS PMID:9705843
- Lgals9 (galectin 9): enables, IEA; ISS; IBA
- Lgals5 (galectin 5): enables, IEA; IBA; ISO
- Tkt (transketolase): enables, IDA PMID:2843500
- Hexb (hexosaminidase subunit beta): enables, IDA PMID:8702598
- Rpe (ribulose-5-phosphate-3-epimerase): enables, IDA PMID:2843500
- Cdipt (CDP-diacylglycerol--inositol 3-phosphatidyltransferase): enables, IPI with inositol PMID:7998949
- Uap1 (UDP-N-acetylglucosamine pyrophosphorylase 1): enables, IDA PMID:6303311
- Clec4a3 (C-type lectin domain family 4, member A3): enables, IBA; IEA; ISO
- Clec4d (C-type lectin domain family 4, member D): enables, IBA
- Prps1 (phosphoribosyl pyrophosphate synthetase 1): enables, IDA PMID:1651917; IDA PMID:2546925; IDA PMID:9348095; IDA PMID:9748490
- Emcn (endomucin): enables, ISS; ISO
- Pgd (phosphogluconate dehydrogenase): enables, IDA PMID:6813321
- Pygl (glycogen phosphorylase L): enables, IDA PMID:15152027; IDA PMID:6449198; IEA
- Agl (amylo-alpha-1,6-glucosidase and 4-alpha-glucanotransferase): enables, IDA PMID:6449198
- Cd34 (CD34 molecule): enables, ISS; ISO
- Mgat2 (alpha-1,6-mannosyl-glycoprotein 2-beta-N-acetylglucosaminyltransferase): enables, IPI with UDP-N-acetyl-alpha-D-glucosamine PMID:2952645
- Zp3 (zona pellucida glycoprotein 3): enables, ISS; ISO
- Gckr (glucokinase regulator): enables, IMP PMID:11756407
- H6pd (hexose-6-phosphate dehydrogenase (glucose 1-dehydrogenase)): enables, IDA PMID:6813321
- Fuca1 (alpha-L-fucosidase 1): enables, IDA PMID:8702598
- Gaa (alpha glucosidase): enables, IDA PMID:8702598; IEA
- Prps2 (phosphoribosyl pyrophosphate synthetase 2): enables, IDA PMID:1651917; IDA PMID:2546925; IDA PMID:9348095; IDA PMID:9748490
- Il2 (interleukin 2): enables, IDA PMID:6609839
- Pfkm (phosphofructokinase, muscle): enables, IDA PMID:8593533
- Clec4a (C-type lectin domain family 4, member A): enables, ISS; IBA; ISO
- Mlec (malectin): enables, IEA; ISS
- Gbe1 (1,4-alpha-glucan branching enzyme 1): enables, IDA PMID:6449198
- Gfpt1 (glutamine fructose-6-phosphate transaminase 1): enables, IDA PMID:10898949

Genes annotated directly: enables, IEA (121):
- AABR07002848.1
- Adgrl1 (adhesion G protein-coupled receptor L1)
- Adgrl2 (adhesion G protein-coupled receptor L2)
- Adgrl3 (adhesion G protein-coupled receptor L3)
- Atrnl1 (attractin like 1)
- Cd209a (CD209a molecule)
- Cd209al3 (CD209a molecule like 3)
- Cd209c (CD209c molecule)
- Cd209d (CD209d molecule)
- Cd209e (CD209e molecule)
- Cd248 (CD248 molecule)
- Cd69 (Cd69 molecule)
- Cemip (cell migration inducing hyaluronidase 1)
- Cemip2 (cell migration inducing hyaluronidase 2)
- Chodl (chondrolectin)
- Cilp (cartilage intermediate layer protein)
- Clec12a (C-type lectin domain family 12, member A)
- Clec12b (C-type lectin domain family 12, member B)
- Clec14a (C-type lectin domain containing 14A)
- Clec18a (C-type lectin domain family 18, member A)
- Clec1a (C-type lectin domain family 1, member A)
- Clec1b (C-type lectin domain family 1, member B)
- Clec20a (C-type lectin domain containing 20A)
- Clec2d2l2 (C-type lectin domain family 2 member D2 like 2)
- Clec2e (C-type lectin domain family 2, member E)
- Clec2gl1 (C-type lectin domain family 2, member G like 1)
- Clec2h (C-type lectin domain family 2, member H)
- Clec2m (C-type lectin domain family 2, member M)
- Clec3a (C-type lectin domain family 3, member A)
- Clec4a1 (C-type lectin domain family 4, member A1)
- Clec4a2 (C-type lectin domain family 4, member A2)
- Clec4m (C-type lectin domain family 4 member M)
- Clec5a (C-type lectin domain containing 5A)
- Colec10 (collectin subfamily member 10)
- Colec11 (collectin sub-family member 11)
- Crybg1 (crystallin beta-gamma domain containing 1)
- Crybg2 (crystallin beta-gamma domain containing 2)
- Crybg3 (crystallin beta-gamma domain containing 3)
- Dcaf10 (DDB1 and CUL4 associated factor 10)
- Dgcr2 (DiGeorge syndrome critical region gene 2)
- Emc7 (ER membrane protein complex subunit 7)
- ENSRNOG00000062693
- ENSRNOG00000069757
- Eva1c (eva-1 homolog C)
- Fam3a (FAM3 metabolism regulating signaling molecule A)
- Fam3b (FAM3 metabolism regulating signaling molecule B)
- Fam3d (FAM3 metabolism regulating signaling molecule D)
- Fbxo17 (F-box protein 17)
- Fbxo27 (F-box protein 27)
- Fbxo44 (F-box protein 44)
- Fcer2 (Fc epsilon receptor II)
- Frem1 (Fras1 related extracellular matrix 1)
- Galm (galactose mutarotase)
- Galnt12 (polypeptide N-acetylgalactosaminyltransferase 12)
- Galnt14 (polypeptide N-acetylgalactosaminyltransferase 14)
- Galnt15 (polypeptide N-acetylgalactosaminyltransferase 15)
- Galnt16 (polypeptide N-acetylgalactosaminyltransferase 16)
- Galnt17 (polypeptide N-acetylgalactosaminyltransferase 17)
- Galnt18 (polypeptide N-acetylgalactosaminyltransferase 18)
- Galnt2 (polypeptide N-acetylgalactosaminyltransferase 2)
- Galnt3 (polypeptide N-acetylgalactosaminyltransferase 3)
- Galnt4 (polypeptide N-acetylgalactosaminyltransferase 4)
- Galnt6 (polypeptide N-acetylgalactosaminyltransferase 6)
- Galnt9 (polypeptide N-acetylgalactosaminyltransferase 9)
- Galntl6 (polypeptide N-acetylgalactosaminyltransferase-like 6)
- Ganab (glucosidase II alpha subunit)
- Ganc (glucosidase, alpha; neutral C)
- Gpcpd1 (glycerophosphocholine phosphodiesterase 1)
- Klra1 (killer cell lectin-like receptor, subfamily A, member 1)
- Klra17 (killer cell lectin-like receptor, subfamily A, member 17)
- Klra2 (killer cell lectin-like receptor, subfamily A, member 2)
- Klra22 (killer cell lectin-like receptor subfamily A, member 22)
- Klra4 (killer cell lectin-like receptor, subfamily A, member 4)
- Klra5 (killer cell lectin-like receptor, subfamily A, member 5)
- Klrc1 (killer cell lectin like receptor C1)
- Klrc2 (killer cell lectin like receptor C2)
- Klrc3 (killer cell lectin like receptor C3)
- Klrg2 (killer cell lectin like receptor G2)
- Klrh1 (killer cell lectin-like receptor subfamily H, member 1)
- Layn (layilin)
- Lgals12 (galectin 12)
- Lman2l (lectin, mannose-binding 2-like)
- LOC124459649 (killer cell lectin-like receptor subfamily A, member 12-like)
- LOC690045 (killer cell lectin-like receptor, subfamily A, member 17)
- Ly49i2 (Ly49 inhibitory receptor 2)
- Ly49i3 (Ly49 inhibitory receptor 3)
- Ly49i4 (Ly49 inhibitory receptor 4)
- Ly49i5 (Ly49 inhibitory receptor 5)
- Ly49i7 (Ly49 inhibitory receptor 7)
- Ly49s3 (Ly-49 stimulatory receptor 3)
- Ly49s4 (Ly49 stimulatory receptor 4)
- Ly49s5 (Ly49 stimulatory receptor 5)
- Ly49s6 (Ly49 stimulatory receptor 6)
- Ly49s7 (Ly49 stimulatory receptor 7)
- Ly49s8 (Ly49 stimulatory receptor 8)
- Ly49si1 (immunoreceptor Ly49si1)
- Ly49si1l1 (immunoreceptor Ly49si1 like 1)
- Ly49si2 (immunoreceptor Ly49si2)
- Ly49si3 (immunoreceptor Ly49si3)
- Ly49si3l1 (immunoreceptor Ly49si3 like 1)
- Ly75 (lymphocyte antigen 75)
- Mab21l2 (mab-21 like 2)
- Man2a1 (mannosidase, alpha, class 2A, member 1)
- Man2a2 (mannosidase, alpha, class 2A, member 2)
- Man2b1 (mannosidase, alpha, class 2B, member 1)
- Man2b2 (mannosidase, alpha, class 2B, member 2)
- Man2c1 (mannosidase, alpha, class 2C, member 1)
- Mgam (maltase-glucoamylase)
- Mgam2 (maltase-glucoamylase 2)
- Mrc1 (mannose receptor, C type 1)
- Nomo1 (nodal modulator 1)
- Pkd1 (polycystin 1, transient receptor potential channel interacting)
- Pkd1l2 (polycystin 1 like 2)
- Pla2r1 (phospholipase A2 receptor 1)
- Prg3 (proteoglycan 3, pro eosinophil major basic protein 2)
- Ptprb (protein tyrosine phosphatase, receptor type, B)
- RGD2301395 (similar to killer cell lectin-like receptor subfamily B member 1A)
- Si (sucrase-isomaltase)
- Stbd1 (starch binding domain 1)
- Thbd (thrombomodulin)
- Zg16b (zymogen granule protein 16B)

Genes annotated directly: enables, ISO (10):
C4a, Sost, Col9a1, Cd24, C4b, Krt1, Cntn2, Ambp, Itih1, Ptn

Genes annotated directly: enables, IEA; IBA (5):
Grifin Lgals2 Lgals4 Lgals7 Lgalsl

Genes annotated directly: enables, IEA; ISO (8):
- Fbxo2 (F-box protein 2)
- Calr (calreticulin)
- Lgals3 (galectin 3)
- Cntn1 (contactin 1)
- Lgals1 (galectin 1)
- Clec7a (C-type lectin domain containing 7A)
- Fbxo6 (F-box protein 6)
- Lman2 (lectin, mannose-binding 2)

Genes annotated directly: enables, IBA; IEA (4):
- Cd209f (CD209f molecule)
- Cd209fl1 (CD209f molecule like 1)
- Clec4b2 (C-type lectin domain family 4, member B2)
- Clec4g (C-type lectin domain family 4, member G)

Further genes annotated to more specific terms (80):
- Slc2a8 (solute carrier family 2 member 8)
- Gck (glucokinase)
- Manba (mannosidase beta)
- Gnpnat1 (glucosamine-phosphate N-acetyltransferase 1)
- Igf2r (insulin-like growth factor 2 receptor)
- Siglech (sialic acid binding Ig-like lectin H)
- Cln5 (CLN5 lysosomal BMP synthase)
- Ogfod2 (2-oxoglutarate and iron-dependent oxygenase domain containing 2)
- Ppp1r3f (protein phosphatase 1 regulatory subunit 3F)
- Sele (selectin E)
- Lman1l (lectin, mannose-binding, 1 like)
- Alpk1 (alpha-kinase 1)
- RT1-Db1 (RT1 class II, locus Db1)
- Slc2a5 (solute carrier family 2 member 5)
- Egln1 (egl-9 family hypoxia-inducible factor 1)
- Gys2 (glycogen synthase 2)
- Hk2 (hexokinase 2)
- P3h2 (prolyl 3-hydroxylase 2)
- Gpi (glucose-6-phosphate isomerase)
- Ugp2 (UDP-glucose pyrophosphorylase 2)
- Ppp1r3b (protein phosphatase 1, regulatory subunit 3B)
- Clec10a (C-type lectin domain containing 10A)
- Gyg1 (glycogenin 1)
- Plod1 (procollagen-lysine, 2-oxoglutarate 5-dioxygenase 1)
- Pgls (6-phosphogluconolactonase)
- Aldob (aldolase, fructose-bisphosphate B)
- Itln1 (intelectin 1)
- Reg4 (regenerating family member 4)
- Endou (endonuclease, poly(U)-specific)
- Ogfod1 (2-oxoglutarate and iron-dependent oxygenase domain containing 1)
- Sftpd (surfactant protein D)
- Sell (selectin L)
- P4ha1 (prolyl 4-hydroxylase subunit alpha 1)
- Vtn (vitronectin)
- Fbp1 (fructose-bisphosphatase 1)
- Ogfod3 (2-oxoglutarate and iron-dependent oxygenase domain containing 3)
- Lman1 (lectin, mannose-binding, 1)
- Acr (acrosin)
- RT1-Da (RT1 class II, locus Da)
- Enpp1 (ectonucleotide pyrophosphatase/phosphodiesterase 1)
- P4htm (prolyl 4-hydroxylase, transmembrane)
- Prg4 (proteoglycan 4)
- Egln2 (egl-9 family hypoxia-inducible factor 2)
- Selp (selectin P)
- Plod3 (procollagen-lysine, 2-oxoglutarate 5-dioxygenase 3)
- Egln3 (egl-9 family hypoxia-inducible factor 3)
- Enpp2 (ectonucleotide pyrophosphatase/phosphodiesterase 2)
- Reg3g (regenerating family member 3 gamma)
- Asgr1 (asialoglycoprotein receptor 1)
- Cd33 (CD33 molecule)
- Mbl1 (mannose binding lectin 1)
- Eng (endoglin)
- Fuom (fucose mutarotase)
- Asgr2 (asialoglycoprotein receptor 2)
- Pklr (pyruvate kinase L/R)
- Khk (ketohexokinase)
- Hkdc1 (hexokinase domain containing 1)
- Slc2a3 (solute carrier family 2 member 3)
- Ppp1r3a (protein phosphatase 1, regulatory subunit 3A)
- Loxl2 (lysyl oxidase-like 2)
- Ptx3 (pentraxin 3)
- Plod2 (procollagen lysine, 2-oxoglutarate 5-dioxygenase 2)
- Siglece (sialic acid binding Ig-like lectin E)
- Hk3 (hexokinase 3)
- Mbl2 (mannose binding lectin 2)
- Hk1 (hexokinase 1)
- Ppp1r3e (protein phosphatase 1, regulatory subunit 3E)
- P3h1 (prolyl 3-hydroxylase 1)
- Galk1 (galactokinase 1)
- Ppp1r3g (protein phosphatase 1, regulatory subunit 3G)
- P4ha3 (prolyl 4-hydroxylase subunit alpha 3)
- Gys1 (glycogen synthase 1)
- Aldoa (aldolase, fructose-bisphosphate A)
- Ppp1r3c (protein phosphatase 1, regulatory subunit 3C)
- P3h3 (prolyl 3-hydroxylase 3)
- Pfkl (phosphofructokinase, liver type)
- Phyh (phytanoyl-CoA 2-hydroxylase)
- Chid1 (chitinase domain containing 1)
- Ppp1r3d (protein phosphatase 1, regulatory subunit 3D)
- P4ha2 (prolyl 4-hydroxylase subunit alpha 2)

Identifier: GO:0030246
Synonyms: sugar binding
Parent terms: is a binding
Child terms with annotated genes: polysaccharide binding (27); monosaccharide binding (83); oligosaccharide binding (13); calcium-dependent carbohydrate binding (2)
